Organism: Homo sapiens
Source: Human Reference Atlas ASCT+B tables
Organ: allen brain
References: Siletti, Kimberly et al. 2022. "Transcriptomic diversity of cell types across the adult human brain." bioRxiv. https://doi.org/10.1101/2022.10.12.511898; https://doi.org/10.1101/2022.10.12.511898

Gene markers (3):
- PDGFD (platelet derived growth factor D)
- LINC00507 (long independently transcribed non-coding RNA 507)
- LINC01500 (long independently transcribed non-coding RNA 1500)

Cell type: ULIT_122, allen brain
Located in: cerebral cortex
